GO term: regulation of phosphatidylinositol dephosphorylation
Species: Mus musculus
Database: Gene Ontology annotations
Description: Any process that modulates the frequency, rate or extent of the chemical reaction involving the removal of one or more phosphate groups from a phosphatidylinositol.
Identifier: GO:0060304
Synonyms: regulation of phosphoinositide dephosphorylation
Parent terms: is a regulation of dephosphorylation; is a regulation of macromolecule metabolic process; is a regulation of phospholipid metabolic process
Regulates: regulates phosphatidylinositol dephosphorylation
Aspect: biological process
Evidence codes: IEA electronic annotation; ISO sequence orthology

Genes annotated directly (5):
- Chrm5 (cholinergic receptor, muscarinic 5): involved in, ISO; IEA
- Mtmr1 (myotubularin related protein 1): involved in, ISO
- Mtmr2 (myotubularin related protein 2): involved in, IEA; ISO
- Mtmr3 (myotubularin related protein 3): involved in, ISO
- Mtmr9 (myotubularin related protein 9): involved in, IEA; ISO
